Organism: Homo sapiens
Source: Harmonizome dataset GO Biological Process Annotations 2025
Set type: biological process
Association: gene-biological process associations from curated gene annotations
Measurement: association by literature curation

Genes (11):
SIX3, CEP120, WNT7A, NUMB, NUMBL, AKNA, WNT3A, PCM1, DOCK7, KIF14, HOOK3

Set: cell proliferation in forebrain
The creation of greater cell numbers in the forebrain due to cell division of progenitor cells. (Gene Ontology, GO_0021846)
Link: http://amigo.geneontology.org/amigo/term/GO:0021846
